Organism: Mus musculus
Source: miEAA, GO Annotations indirect mature

microRNAs (10):
mmu-miR-297b-3p, mmu-miR-323-3p, mmu-miR-466a-3p, mmu-miR-466d-3p, mmu-miR-466e-3p, mmu-miR-466n-3p, mmu-miR-467f, mmu-miR-467g, mmu-miR-669f-3p, mmu-miR-669m-3p

microRNA set: IgM binding (GO:0001791)
